Organism: Danio rerio
Source: Alliance of Genome Resources curated wild-type expression
Aspect: zebrafish anatomy

Genes expressed here (42):
- btg2 (BTG anti-proliferation factor 2): (Segmentation:26+ somites, RNA in situ); (Segmentation:20-25 somites, RNA in situ); 2 more
- chrna4b (cholinergic receptor, nicotinic, alpha 4b): (Pharyngula:Prim-5, RNA in situ) PMID:19301390
- crabp1b (cellular retinoic acid binding protein 1b): (Pharyngula:Prim-5, RNA in situ) PMID:16008556
- crabp2a (cellular retinoic acid binding protein 2, a): (Segmentation:14-19 somites, RNA in situ) PMID:15661643; (Segmentation:10-13 somites, RNA in situ) PMID:22619388
- dacha (dachshund a): (Pharyngula:Prim-5, RNA in situ) PMID:11850192
- drd1b (dopamine receptor D1b): (Larval:Day 5, RNA in situ) PMID:17393486
- efnb2a (ephrin B2a): (Segmentation:10-13 somites, RNA in situ) PMID:11688558; (Segmentation:10-13 somites, RNA in situ) PMID:15680360
- egfl6 (EGF like domain multiple 6): (Pharyngula:Prim-25, RNA in situ); (Pharyngula:Prim-15, RNA in situ); 1 more
- esrrb (estrogen related receptor beta): (Pharyngula:Prim-25, RNA in situ) PMID:15876195
- esrrga (estrogen related receptor gamma a): (Pharyngula:Prim-25, RNA in situ) PMID:15876195
- gap43 (growth associated protein 43): (Pharyngula:Prim-5, RNA in situ) PMID:9012518
- gbx1 (gastrulation brain homeobox 1): (Segmentation:14-19 somites, RNA in situ) PMID:29289755; (Hatching:Long-pec, RNA in situ) PMID:29289755; 3 more
- hnf1ba (HNF1 homeobox Ba): (Segmentation:10-13 somites, RNA in situ) PMID:17998248
- hoxa4a (homeobox A4a): (Segmentation:10-13 somites, RNA in situ) PMID:9425135; (Pharyngula:Prim-15, RNA in situ) PMID:9425135; 2 more
- hoxb1a (homeobox B1a): (Segmentation:10-13 somites, RNA in situ) PMID:9425135
- hoxb3a (homeobox B3a): (Hatching:Long-pec, RNA in situ) PMID:16860306; (Segmentation:26+ somites, RNA in situ) PMID:15054858; 4 more
- hoxb4a (homeobox B4a): (Pharyngula:Prim-15, RNA in situ) PMID:9425135; (Hatching:Pec-fin, RNA in situ) PMID:16860306; 12 more
- hoxd3a (homeobox D3a): (Segmentation:10-13 somites, RNA in situ) PMID:9425135; (Pharyngula:Prim-15, RNA in situ) PMID:9425135; 1 more
- hoxd4a (homeobox D4a): (Segmentation:20-25 somites, RNA in situ) PMID:17507415; (Segmentation:20-25 somites, RNA in situ) PMID:23466355; 11 more
- isl1a (ISL LIM homeobox 1a): (Hatching:Long-pec, RNA in situ) PMID:17716875
- meis1b (Meis homeobox 1 b): (Segmentation:10-13 somites, RNA in situ) PMID:11684652
- meis2a (Meis homeobox 2a): (Segmentation:10-13 somites, RNA in situ) PMID:11684652
- mir10a (microRNA 10a): (Larval:Protruding-mouth, RNA in situ) PMID:18167555
- mir10c (microRNA 10c): (Pharyngula:Prim-5, RNA in situ) PMID:18167555; (Larval:Protruding-mouth, RNA in situ) PMID:18167555; 2 more
- ncam1b (neural cell adhesion molecule 1b): (Segmentation:20-25 somites, RNA in situ) PMID:11461158
- olig2 (oligodendrocyte lineage transcription factor 2): (Pharyngula:Prim-25, RNA in situ) PMID:19244509
- olig3 (oligodendrocyte transcription factor 3): (Segmentation:10-13 somites, RNA in situ) PMID:19425111
- pax2a (paired box 2a): (Segmentation:14-19 somites, RNA in situ) PMID:16102743
- pax6a (paired box 6a): (Pharyngula:Prim-5, immunohistochemistry) PMID:8575301
- pax8 (paired box 8): (Segmentation:20-25 somites, RNA in situ) PMID:9671580
- pou3f1 (POU class 3 homeobox 1): (Segmentation:10-13 somites, RNA in situ) PMID:8674416
- prdm13 (PR domain containing 13): (Pharyngula:Prim-5, RNA in situ) PMID:35390279
- ptp4a1 (protein tyrosine phosphatase 4A1): (Pharyngula:Prim-5, RNA in situ) PMID:23641863
- reln (reelin): (Pharyngula:Prim-5, RNA in situ) PMID:22364494
- rock2b (rho-associated, coiled-coil containing protein kinase 2b): (Pharyngula:Prim-25, RNA in situ); (Pharyngula:Prim-15, RNA in situ)
- ryr2a (ryanodine receptor 2a (cardiac)): (Hatching:Long-pec, RNA in situ) PMID:22168922
- sb:cb11 (sb:cb11): (Segmentation:14-19 somites, RNA in situ)
- sb:cb81 (sb:cb81): (Segmentation:14-19 somites, RNA in situ)
- sema4e (semaphorin 4e): (Pharyngula:Prim-5, RNA in situ) PMID:9867349
- sox9b (SRY-box transcription factor 9b): (Pharyngula:Prim-5, RNA in situ) PMID:15689370
- tshz3b (teashirt zinc finger homeobox 3b): (Segmentation:20-25 somites, RNA in situ) PMID:21714061
- ywhag1 (3-monooxygenase/tryptophan 5-monooxygenase activation protein, gamma polypeptide 1): (Pharyngula:Prim-15, RNA in situ); (Pharyngula:Prim-25, RNA in situ)

Further genes annotated to more specific terms (7):
rfx2 sost sb:cb101 atoh1a wnt1 fgf8a rap1b

Structure: rhombomere 7
Hindbrain segment or neuromere posterior to rhombomere 6.
Identifier: ZFA:0000949
Synonyms: r7
Parent terms: is a rhombomere
Child terms with annotated genes: floor plate rhombomere 7 (4); roof plate rhombomere 7 (1); lower rhombic lip (2)
